# protein tyrosine/threonine phosphatase activity

Organism: Mus musculus
Source: Gene Ontology annotations
Aspect: molecular function
Evidence codes: IBA biological aspect of ancestor; IDA direct assay; IEA electronic annotation; ISO sequence orthology; ISS sequence or structural similarity

Catalysis of the reactions: protein threonine phosphate + H2O = protein threonine + phosphate; and protein tyrosine phosphate + H2O = protein tyrosine + phosphate.

Genes annotated directly (6):
- Dusp10 (dual specificity phosphatase 10): enables, IBA; IEA; ISO
- Dusp19 (dual specificity phosphatase 19): enables, IDA PMID:11959861
- Dusp4 (dual specificity phosphatase 4): enables, ISS; IEA; ISO
- Dusp6 (dual specificity phosphatase 6): enables, IBA
- Dusp7 (dual specificity phosphatase 7): enables, IBA
- Dusp8 (dual specificity phosphatase 8): enables, IBA

Identifier: GO:0008330
Parent terms: is a phosphoprotein phosphatase activity
